FGF4 (Homo sapiens): relations recorded in MSigDB transcription factor motif sets

FGF4 has its expression controlled by MAZ; MEF2A; NF1; RUNX1; RUNX2; SMAD4; SP1; TCF3.